EIF3G K562
Homo sapiens, ENCODE eCLIP, as collected in the RBP Gene Set Collection v1.0

Content: genes whose RNA carries reproducible eCLIP peaks of the protein in the named cell line

Bound RNAs (213):
5S_rRNA, ACADM, ACTB, AK2, AKIRIN2, ALDOC, ANP32A, ASPM, ATP5F1A, ATP5F1C, ATP5F1E, ATP5MC3, ATP5MG, ATP5MK, ATP5PD, ATP5PO, B2M, BANF1, BBC3, BSG, C6orf62, CALM2, CBFA2T3, CCAR1, CCNB1,
CD63, CFL1, CHCHD1, CIAO2A, CIB1, CKS1B, CLIC1, COX5B, COX6A1, COX6B1, COX6C, COX7A2, COX7B, COX7C, COX8A, COXFA4, CYCS, DDX17, EDA, EIF3K, EIF3M, EIF5A, ENO1, ENY2, ERCC1,
ERH, FAM178B, FAM234B, FBL, FLVCR2, FZD3, GAPDH, GOLM2, GPBP1, GSTP1, H1-10, H2AC12, H2AC13, H2AC17, H2AC20, H2AC25, H2AC6, H2AC7, H2AC8, H2AZ1, H2BC11, H2BC13, H2BC17, H2BC5, H4C1,
H4C2, H4C3, H4C5, H4C8, HBE1, HBG1, HBG2, HBZ, HMGB2, HNRNPAB, HNRNPC, HSP90AB1, HSPA5, HSPA8, HSPB1, LAMTOR5, LINC02980, LSM4, MICOS10, MICOS10-NBL1, MIR142HG, MIR3917, MT2A, MYBL2, NASP,
NBL1, NDUFA1, NDUFA2, NDUFB11, NDUFB8, NDUFS5, NDUFS6, NEAT1, NORAD, NUCKS1, OIP5-AS1, OST4, PARK7, PBX2, PGK1, PICALM, POLR2J, PPP1CB, PPP1CC, PPP2CB, PRDX1, PSMA4, PSMA5, PSMB1, PSMB2,
PTGES3, RABGGTB, RAN, RANBP1, RNA5SP141, RNA5SP259, RNA5SP359, RNA5SP370, RNA5SP387, RNA5SP481, RNF167, RNU6-9, RPL10, RPL14, RPL15, RPL23, RPL27, RPL27A, RPL35A, RPL36AL, RPL38, RPL4, RPL41, RPL6, RPL7,
RPL9, RPS11, RPS13, RPS15A, RPS16, RPS20, RPS21, RPS23, RPS27L, RPS28, RPS29, RPS3, RSKR, RTN3, SCARNA2, SDF2L1, SEC31A, SEC61G, SLC2A3, SLC6A8, SNORD3B-1, SNORD45C, SNORD98, SNRPB, SNRPF,
SRP14, SSB, STMN1, SUPT4H1, SYNCRIP, TCF3, THAP9-AS1, TMBIM6, TMED9, TMEM14C, TMSB10, TOMM20, TOMM7, TPI1, TRIM28, TRMT112, TRRAP, TSG101, TUBA1B, TUBA1C, TUBB, TXN, TXNIP, UBA52, UBB,
UBE2D3, UBE2H, UBE2K, UBE2S, UBL5, UQCRH, UQCRQ, UROD, VCP, WDR26, XPO1, ZFPM1, ZNF595
